# NAD+ biosynthetic process via the salvage pathway

Organism: Pseudomonas aeruginosa PAO1
Source: Gene Ontology annotations
Aspect: biological process
Evidence codes: IBA biological aspect of ancestor

The chemical reactions and pathways resulting in the formation of nicotinamide-adenine dinucleotide (NAD+) from vitamin B3 derivatives (including nicotinic acid (NA) and nicotinamide (NAM)), beta-nicotinamide D-ribonucleotide (NMN), nicotinamide riboside (NR) or nicotinate riboside (NAR), without de novo synthesis.

Genes annotated directly (3):
- nadD (nicotinic acid mononucleotide adenylyltransferase): involved in, IBA
- pncB1 (nicotinate phosphoribosyltransferase): involved in, IBA
- pncB2 (nicotinate phosphoribosyltransferase): involved in, IBA

Identifier: GO:0034355
Synonyms: NAD biosynthetic process via the salvage pathway; NAD salvage; NAD salvage pathway
Parent terms: is a NAD+ biosynthetic process; is a pyridine nucleotide salvage; is a purine nucleotide salvage
